Organism: Homo sapiens
Source: Harmonizome dataset Pathway Commons Protein-Protein Interactions
Set type: interacting protein
Association: protein-protein associations from low-throughput or high-throughput protein-protein interaction data
Measurement: association by data aggregation

Genes (3):
PPP3R1 CAMK2G NMT1

Gene set: CABP2
calcium binding protein 2. This gene belongs to a subfamily of calcium binding proteins that share similarity to calmodulin. Like calmodulin, these family members can likely stimulate calmodulin-dependent kinase II and the protein phosphatase calcineurin. Calcium binding proteins are an important component of calcium mediated cellular signal transduction.[provided by RefSeq, Nov 2010] (NCBI Entrez Gene Database, 51475)
Link: http://www.ncbi.nlm.nih.gov/gene/51475
